N-acylmannosamine kinase activity (GO:0009384)
Homo sapiens, miEAA, GO Annotations indirect mature

microRNAs (52):
hsa-miR-1234-3p, hsa-miR-125a-3p, hsa-miR-1303, hsa-miR-1307-3p, hsa-miR-150-5p, hsa-miR-186-3p, hsa-miR-1915-3p, hsa-miR-193b-5p, hsa-miR-197-3p, hsa-miR-203b-3p, hsa-miR-21-5p, hsa-miR-215-3p, hsa-miR-335-5p, hsa-miR-34b-3p, hsa-miR-3614-5p, hsa-miR-3622b-5p, hsa-miR-363-5p, hsa-miR-3929, hsa-miR-3934-5p, hsa-miR-411-5p, hsa-miR-4454, hsa-miR-4478, hsa-miR-4638-5p, hsa-miR-4649-3p, hsa-miR-4695-3p,
hsa-miR-4698, hsa-miR-4716-5p, hsa-miR-4722-5p, hsa-miR-4768-3p, hsa-miR-483-5p, hsa-miR-485-5p, hsa-miR-5690, hsa-miR-5693, hsa-miR-5698, hsa-miR-574-5p, hsa-miR-6500-3p, hsa-miR-6741-3p, hsa-miR-6745, hsa-miR-6764-5p, hsa-miR-6808-5p, hsa-miR-6812-3p, hsa-miR-6832-5p, hsa-miR-6867-5p, hsa-miR-6880-5p, hsa-miR-6884-5p, hsa-miR-6893-5p, hsa-miR-7107-5p, hsa-miR-7158-3p, hsa-miR-7160-5p, hsa-miR-764,
hsa-miR-888-5p, hsa-miR-940
